# WAY-332914

Organism: Homo sapiens
Source: Probes & Drugs

Targets (9):
- HSD17B10 (hydroxysteroid 17-beta dehydrogenase 10): biochemical pActivity 4.5
- ALDH1A1 (aldehyde dehydrogenase 1 family member A1): biochemical pActivity 4.5
- HPGD (15-hydroxyprostaglandin dehydrogenase): biochemical pActivity 4.5
- CYP2C9 (cytochrome P450 family 2 subfamily C member 9): biochemical pActivity 4.9
- GLA (galactosidase alpha): biochemical pActivity 4.4
- KDM4E (lysine demethylase 4E): biochemical pActivity 4.55
- GAA (alpha glucosidase): biochemical pActivity 4.55
- CYP1A2 (cytochrome P450 family 1 subfamily A member 2): biochemical pActivity 7.5
- CYP3A4 (cytochrome P450 family 3 subfamily A member 4): biochemical pActivity 4.6
